# amino acid metabolic process (GO:0006520)

Organism: Rattus norvegicus
Source: miEAA, GO Annotations indirect mature

microRNAs (1):
rno-miR-133a-3p
